Cosavirus JMY-2014 full_polyprotein 1..2119
Homo sapiens, Enrichr library Virus-Host PPI P-HIPSTer 2020

Set type: human proteins that interact, or are predicted to interact, with a virus or viral protein
Resource: http://phipster.org/

Genes (71):
APP ARHGEF4 ATM ATP1B1 B2M BAG3 BRCA1 C2 C4BPA CBX5 CD46 CD55 CD8A CDK2 CFB CFH CFHR4 CFHR5 CSMD1 CSMD2 CSMD3 CSNK2A1 CUL1 EGFR ELAVL1
EP300 EZR FLNA FN1 GRB2 GSK3B ICAM1 ICAM4 ITGA4 KIR3DS1 LILRB1 LILRB2 MYBPC2 NMT1 NPM1 PAICS PKM RAD23B SELE SELP SEZ6L2 SFN SQSTM1 SRC STAT1
STAT3 SUMO2 SVEP1 TAPBP TARS1 TERF1 TERF2 TP53 TRIB3 TRIM28 TTN UBD VARS1 VCAM1 VCP YWHAB YWHAE YWHAG YWHAH YWHAQ YWHAZ
